Phenotype: eye discharge
Species: Mus musculus
Database: Mouse Genome Informatics, Mammalian Phenotype annotations of single-gene genotypes
Description: the emission or secretion of unusual fluid from the eyes
Identifier: MP:0013145
Parent terms: is a abnormal eye physiology

Genes whose perturbation gives this phenotype (1):
- Awat2 (acyl-CoA wax alcohol acyltransferase 2): Awat2<tm1.2Golc>/Awat2<tm1.2Golc> PMID:32851726; Awat2<tm1.2Golc>/Y PMID:32851726
